diarrhea
Mus musculus, Rat Genome Database disease ontology annotations

A gastrointestinal system disease described as the condition of having frequent loose or liquid bowel movements. Acute diarrhea is a common cause of death in developing countries and the second most common cause of infant deaths worldwide. The loss of fluids through diarrhea can cause severe dehydration which is one cause of death in diarrhea sufferers. Along with water, sufferers also lose dangerous amounts of important salts, electrolytes, and other nutrients. There are at least four types of diarrhea: secretory diarrhea, osmotic diarrhea, motility-related diarrhea, and inflammatory diarrhea.

Identifier: DOID:13250
Synonyms: diarrheas; diarrhoea
Parent terms: is a gastrointestinal system disease; is a Digestive Signs and Symptoms
Child terms with annotated genes: secretory diarrhea (7); congenital diarrhea (15); glucose-galactose malabsorption (1); functional diarrhea (1); Trehalase Deficiency (1); Primary Bile Acid Malabsorption (2); RESPIRATORY INFECTIONS, RECURRENT, AND FAILURE TO THRIVE WITH OR WITHOUT DIARRHEA (1); Infantile Diarrhea (52); DIARRHEA 10, PROTEIN-LOSING ENTEROPATHY TYPE (1)
Evidence codes: EXP inferred from experiment; IMP mutant phenotype; ISO sequence orthology

Genes annotated directly (52):
- Abcb1a (ATP-binding cassette, sub-family B member 1A): EXP from CTD PMID:32387182
- Abcc2 (ATP-binding cassette, sub-family C member 2): ISO from CTD PMID:32387182
- Abcg2 (ATP binding cassette subfamily G member 2 (Junior blood group)): ISO from CTD PMID:32387182
- Ahcy (S-adenosylhomocysteine hydrolase): ISO from ClinVar PMID:25741868
- Arx (aristaless related homeobox): ISO from ClinVar PMID:25741868
- Atp6v0a4 (ATPase, H+ transporting, lysosomal V0 subunit A4): ISO from ClinVar PMID:12414817
- Atp8b1 (ATPase, class I, type 8B, member 1): ISO from ClinVar PMID:25741868
- Cd14 (CD14 antigen): ISO from CTD PMID:21596674
- Cftr (CF transmembrane conductance regulator): ISO from ClinVar PMID:16199547
- Cnr2 (cannabinoid receptor 2): ISO from CTD PMID:27611972
- Cpa1 (carboxypeptidase A1, pancreatic): ISO from ClinVar PMID:23955596
- Creld1 (cysteine-rich with EGF-like domains 1): ISO from ClinVar PMID:25741868
- Csf3 (colony stimulating factor 3 (granulocyte)): ISO from CTD PMID:7543699
- Ctla4 (cytotoxic T-lymphocyte-associated protein 4): ISO from ClinVar PMID:31156616
- Cyp2u1 (cytochrome P450, family 2, subfamily u, polypeptide 1): ISO from ClinVar PMID:23176821
- Dgat1 (diacylglycerol O-acyltransferase 1): ISO from CTD; ISO from ClinVar PMID:25741868
- Efemp1 (epidermal growth factor-containing fibulin-like extracellular matrix protein 1): ISO from ClinVar PMID:28492532
- Fbp1 (fructose bisphosphatase 1): ISO from ClinVar PMID:23881342
- Gk (glycerol kinase): ISO from ClinVar PMID:25741868
- Gucy2c (guanylate cyclase 2c): ISO from CTD PMID:22436048
- Ifna2 (interferon alpha 2): ISO from CTD PMID:12620292
- Il1a (interleukin 1 alpha): ISO from CTD PMID:9278552
- Il1rn (interleukin 1 receptor antagonist): ISO from CTD PMID:20844880
- Il2rg (interleukin 2 receptor, gamma chain): ISO from ClinVar PMID:10794430
- Kcnj10 (potassium inwardly-rectifying channel, subfamily J, member 10): ISO from ClinVar PMID:24378235
- Lct (lactase): ISO PMID:15977434
- Lrba (LPS-responsive beige-like anchor): ISO from ClinVar PMID:25741868
- Ltf (lactotransferrin): ISO from CTD PMID:16640825
- Magt1 (magnesium transporter 1): ISO from ClinVar PMID:28492532
- Mir150 (microRNA 150): ISO from CTD PMID:26937033
- Mme (membrane metallo endopeptidase): treatment, ISO PMID:3481337
- Mttp (microsomal triglyceride transfer protein): ISO from ClinVar PMID:25741868
- Myd88 (myeloid differentiation primary response gene 88): IMP PMID:20624890
- Myo5b (myosin VB): ISO from CTD PMID:18724368
- Neurog3 (neurogenin 3): ISO from ClinVar PMID:25741868
- Nfkbia (nuclear factor of kappa light polypeptide gene enhancer in B cells inhibitor, alpha): ameliorates, ISO PMID:20008138
- Nhej1 (non-homologous end joining factor 1): ISO from ClinVar PMID:16439204
- Nmnat1 (nicotinamide nucleotide adenylyltransferase 1): ISO from ClinVar PMID:20301475
- Nod2 (nucleotide-binding oligomerization domain containing 2): ISO from ClinVar PMID:25741868
- Oca2 (oculocutaneous albinism II): ISO from ClinVar PMID:23010199
- Pah (phenylalanine hydroxylase): ISO from ClinVar PMID:10394930
- Pik3cd (phosphatidylinositol-4,5-bisphosphate 3-kinase catalytic subunit delta): ISO from ClinVar PMID:17576681
- Pyy (peptide YY): ISO from CTD PMID:19925840
- Ripk1 (receptor (TNFRSF)-interacting serine-threonine kinase 1): ISO from ClinVar PMID:25741868
- Scn2a (sodium channel, voltage-gated, type II, alpha): ISO from ClinVar PMID:12620097
- Slc26a3 (solute carrier family 26, member 3): ISO from ClinVar PMID:12411484; ISO PMID:8896562
- Slc9a3 (solute carrier family 9 (sodium/hydrogen exchanger), member 3): ISO from CTD PMID:26564064
- Stxbp1 (syntaxin binding protein 1): ISO from ClinVar PMID:25693842
- Tgfb2 (transforming growth factor, beta 2): ISO from ClinVar PMID:25046559
- Tnfrsf13b (tumor necrosis factor receptor superfamily, member 13b): ISO from ClinVar PMID:17697196
- Umod (uromodulin): ISO from ClinVar PMID:25741868
- Wdr45 (WD repeat domain 45): ISO from ClinVar PMID:23176820

Genes annotated directly: ISO from ClinVar (7):
Adnp, Amn, Asxl3, Champ1, Dock8, Dyrk1a, Wdr26

Further genes annotated to more specific terms (60):
Epcam Srcap Cd3g Ep300 Foxp3 Tmem208 Slc5a1 Spint2 Mefv Ctcf Acads Plvap Gm25541 Agk Unc45a Mon1a Abcb4 Sbds Atp7a Abcg5 Skic3 Ldlr Ap1s1 Agr2 Men1
Bptf Ano1 Arid2 Msh2 Percc1 Mboat7 Pole Treh Fut2 Wnt2b Masp2 Skic2 Myh7 Tpm1 Gata2 Myo1a Tert Grwd1 Mlkl Cog4 Dmd Slc51b Aire Slc7a7 Ttc7
Gatad2b Acsl5 Stx3 Slc10a2 Cdc42 Il2ra Mtor Fos Znfx1 Slc37a4
